Set: SLC38A7
Species: Homo sapiens
Database: Enrichr library BioPlex 2017
Set type: proteins that physically interact with the named protein or belong to its complex
Resource: http://bioplex.hms.harvard.edu/

Genes (10):
ACTL6B, CA14, EEF1A2, ETF1, GGA1, LAMP1, SLC22A6, TCEA1, TMPRSS11B, VRK1
